Organism: Mus musculus
Source: miEAA, miRPathDB GO Biological process mature

microRNAs (4):
- mmu-miR-1936
- mmu-miR-697
- mmu-miR-151-5p
- mmu-miR-2861

microRNA set: nucleotide metabolic process
